spliceosomal snRNP complex (GO:0097525)
Mus musculus, miEAA, GO Annotations indirect mature

microRNAs (8):
- mmu-miR-1195
- mmu-miR-139-5p
- mmu-miR-290a-5p
- mmu-miR-292a-5p
- mmu-miR-3089-5p
- mmu-miR-335-5p
- mmu-miR-5135
- mmu-miR-804
